microRNA set: Smo
Species: Mus musculus
Database: miEAA, miRTarBase mature

microRNAs (12):
mmu-miR-125b-5p, mmu-miR-324-5p, mmu-miR-326-3p, mmu-miR-466d-5p, mmu-miR-466h-5p, mmu-miR-466i-5p, mmu-miR-466j, mmu-miR-466k, mmu-miR-466l-5p, mmu-miR-466m-5p, mmu-miR-466n-5p, mmu-miR-669m-5p
